Organism: Homo sapiens
Source: DisGeNET, all sources
Class: Mental or Behavioral Dysfunction

Score 0.3 or more (2):
ARRB1, CRMP1

Score below 0.1, mostly text-mined (4):
- VGF (VGF nerve growth factor inducible)
- DISC1 (DISC1 scaffold protein)
- CHPT1 (choline phosphotransferase 1)
- DHDDS (dehydrodolichyl diphosphate synthase subunit)

Disease: Social Anhedonia
UMLS: C3178803
